Notothenia neglecta: curated Gene Ontology annotations
Source: UniProt-GOA
Evidence codes: ISS sequence or structural similarity

L-lactate dehydrogenase (NAD+) activity (molecular function, GO:0004459)
- ldha (L-lactate dehydrogenase A chain): enables, ISS

nitrite reductase activity (molecular function, GO:0098809)
- mb (Myoglobin): enables, ISS

oxygen carrier activity (molecular function, GO:0005344)
- mb: enables, ISS

peroxidase activity (molecular function, GO:0004601)
- mb: enables, ISS

removal of superoxide radicals (biological process, GO:0019430)
- mb: involved in, ISS

sarcoplasm (cellular component, GO:0016528)
- mb: located in, ISS
